neuropathy
Xenopus tropicalis, Alliance of Genome Resources disease annotations

A nervous system disease that is located in nerves or nerve cells.

Identifier: DOID:870
Synonyms: peripheral neuropathy
Parent terms: is a peripheral nervous system disease
Child terms with annotated genes: hereditary sensory and autonomic neuropathy (20); autosomal recessive congenital indifference to pain (3); small fiber neuropathy (1); early-childhood-onset neurodegeneration with retinitis pigmentosa, sensorineural hearing loss, and demyelinating peripheral neuropathy (1); agenesis of the corpus callosum with peripheral neuropathy (1); familial episodic pain syndrome (1); mononeuropathy (145); neuritis (174); motor peripheral neuropathy (248); sensory peripheral neuropathy (5); inflammatory and toxic neuropathy (8); brachial plexus neuropathy (1); neuromuscular disease (1059); cranial nerve disease (319); axonal neuropathy (9); Familial Visceral Neuropathy (1); erythromelalgia (3); diabetic neuropathy (67)
Further genes annotated only to more specific terms: 1432
Evidence codes: IEA electronic annotation

Associated genes (21):
- cdk5 (cyclin-dependent kinase 5): implicated via orthology, IEA based on Cdk5 (Rno)
- ctnnb1 (catenin beta 1): implicated via orthology, IEA based on arm (Dme)
- ctss (cathepsin S): implicated via orthology, IEA based on CTSS (Hsa)
- ep300 (E1A binding protein p300): implicated via orthology, IEA based on Ep300 (Rno)
- grin1 (glutamate ionotropic receptor NMDA type subunit 1): marker via orthology, IEA based on Grin1 (Rno)
- grin2a (glutamate receptor, ionotropic, N-methyl D-aspartate 2A): marker via orthology, IEA based on Grin2a (Rno)
- grin2b (glutamate receptor, ionotropic, N-methyl D-aspartate 2B): marker via orthology, IEA based on Grin2b (Rno)
- jup (junction plakoglobin): implicated via orthology, IEA based on arm (Dme)
- LOC100494817 (transient receptor potential cation channel subfamily V member 4): implicated via orthology, IEA based on TRPV4 (Hsa)
- med24 (mediator complex subunit 24): implicated via orthology, IEA based on med24 (Dre)
- nemf (nuclear export mediator factor): implicated via orthology, IEA based on Nemf (Mmu)
- nrg1 (neuregulin 1): marker via orthology, IEA based on Nrg1 (Rno)
- slc25a46 (solute carrier family 25 member 46): implicated via orthology, IEA based on Slc25A46b (Dme)
- stmn2 (stathmin 2): implicated via orthology, IEA based on Stmn2 (Mmu)
- tnf (tumor necrosis factor): marker via orthology, IEA based on TNF (Hsa) | implicated via orthology, IEA based on Tnf (Rno)
- trpv4 (transient receptor potential cation channel, subfamily V, member 4): implicated via orthology, IEA based on TRPV4 (Hsa)
- trpv4l (transient receptor potential cation channel, subfamily V, member 4 like, gene 1): implicated via orthology, IEA based on TRPV4 (Hsa)
- trpv4l.2 (transient receptor potential cation channel, subfamily V, member 4 like, gene 2): implicated via orthology, IEA based on TRPV4 (Hsa)
- trpv4l.3 (transient receptor potential cation channel, subfamily V, member 4 like, gene 3): implicated via orthology, IEA based on TRPV4 (Hsa)
- tubb3 (tubulin beta 3 class III): implicated via orthology, IEA based on TUBB3 (Hsa)
- yars1 (tyrosyl-tRNA synthetase 1): implicated via orthology, IEA based on TYS1 (Sce)
